# NCI-H2085

Organism: Homo sapiens
Source: Harmonizome dataset COSMIC Cell Line Gene Mutation Profiles
Set type: cell line
Association: gene-cell line associations by mutation of gene in cell line
Measurement: gene mutation by data aggregation

disease: adenocarcinoma; non-small cell lung cancer (Cell Line Ontology, CLO_0008047)

Genes (438):
A2M, ABCA10, ABCB11, ABCC10, ABCF3, ABHD17A, ABI3BP, ABTB2, ACOT12, ACOX1, ACTN2, ADAMTS12, ADAMTSL4, ADCY2, ADGRL3, AFF1, AFF3, AK9, AKAP11, AKAP9, ALG3, ANK1, ANKRD12, ANKRD33, APBA2,
APOB, ARL8A, ARMCX2, ASB12, ASTN2, ATG13, ATP2C2, ATP6V1H, ATP8B4, BACE2, BAIAP2, BCL2L10, BCL6B, BEND4, BIRC7, C2CD3, C9, CACNA1C, CACNA1E, CACNA1S, CAD, CALCR, CAPNS1, CAVIN2, CBY2,
CCDC160, CCL2, CCNB3, CD248, CD38, CDC16, CDC25A, CDH7, CDSN, CFAP100, CFAP43, CFAP70, CFAP73, CIT, CITED2, CKAP2L, CLEC1A, CLIC6, CLIP3, CLPTM1, CLUH, CLYBL, CNTNAP4, COG5, COL11A1,
COL13A1, COL5A2, COPG1, COPS7A, CORO2B, CPEB2, CPZ, CREB3L2, CREB5, CSF1R, CSMD1, CSPG4, CUL4A, DCLK1, DCST1, DCST2, DET1, DIS3L2, DMAP1, DNAAF2, DOK3, DOP1B, DRD5, DSCAM, DTNA,
DYRK4, EAF1, ECE2, EFCAB5, EID2, EID2B, EIF2AK4, ELF3, ELMO1, ELMOD1, EPS15, ERCC3, EXD2, EZR, FAM135B, FAM13C, FAM168B, FAM170A, FAM171B, FAM177B, FASTK, FAT3, FBLN2, FBN1, FBXW12,
FCGBP, FCRL3, FCRLA, FERD3L, FGD6, FHIP1B, FIG4, FLRT1, FLRT2, FLT1, FMR1, FOLH1B, FOXB1, FOXI2, FSCN3, FUBP1, FXR2, FZD10, G0S2, GABRA6, GAS2L3, GCM1, GCSH, GIGYF2, GIT2,
GK2, GLB1L3, GLI3, GNA11, GPN1, GPNMB, GPR148, GPR152, GRHL2, GRIA1, GRIK2, GRIN2D, GSTA1, GSTM5, GUCA2A, H2AC6, HDC, HECW1, HEPHL1, HERC1, HPD, HPS3, HTR1E, HTR3A, HYDIN,
IGSF10, IL17RC, IL1RAPL1, IRF3, ITGA8, ITPKB, ITPRID1, ITSN1, JADE2, JUP, KCNH8, KCNK15, KCNMA1, KIAA0319L, KIF1A, KIF20B, KIF7, KIR2DL1, KIR2DL3, KIR3DL1, KLRG2, KRTAP25-1, KYAT1, LAMA2, LILRA4,
LILRB2, LILRB3, LIPC, LMO7, LRBA, LRFN5, LRP1, LRP1B, LRRC14B, LRRC3B, LRRTM1, LRRTM3, LYN, LZTS3, MAML1, MATK, MATN3, MCM8, MED12L, MED14, MERTK, MIGA1, MIOX, MLXIP, MME,
MMP16, MPHOSPH9, MRPS18C, MTMR8, MUC12, MUC16, MUC3A, MUC3B, MUC4, MVD, MYH1, MYH7, MYL1, MYLK2, MYO15A, MYO16, MYO19, MYO3A, MYT1, NAALAD2, NBEA, NBEAL2, NCAN, NDUFB1, NEB,
NEK10, NEMF, NF1, NISCH, NLRP12, NR4A2, NR5A2, NUP98, NUSAP1, OBSCN, OFCC1, OR10G7, OR10J5, OR2A7, OR2T3, OR2W1, OR4C5, OR4K17, OR52L1, OR52N4, OR5A1, OR5I1, OR6N1, OSTN, P2RY10,
PAN2, PARP2, PARS2, PASK, PCDHB13, PCDHB3, PCDHGA8, PCDHGB7, PCK2, PCLO, PCNT, PDE3A, PDE4DIP, PECR, PEG3, PGF, PITPNM1, PLEC, PLEKHA5, PLG, PLPPR4, PLPPR5, PLS1, PNPLA8, POPDC2,
POTEG, PPL, PRAMEF10, PRDM9, PRKDC, PRMT6, PROC, PROM2, PRR14, PRTG, PRXL2B, PSME1, PSTPIP1, PTCD2, PTGFRN, PTPN13, PXYLP1, QRICH1, QRICH2, RADIL, RANGAP1, RAP1B, RAP1GDS1, RBM19, RBM34,
RCC2, REG1A, RFX8, RGN, RGPD4, RHPN2, RIPK2, RIPK3, RIPOR2, RPA1, RRP12, SCN11A, SCN4A, SCNN1A, SERPINB12, SEZ6L2, SH3TC2, SI, SIGLEC1, SIGLEC16, SKIC2, SLC19A2, SLC22A16, SLC22A9, SLC34A3,
SLC35A2, SLC38A2, SLC67A2, SLIT1, SLITRK2, SMARCA4, SMC5, SNRNP48, SNX8, SORBS1, SPEG, SPHKAP, SPTA1, SPTB, SRCAP, SRP14, STAB1, STAMBPL1, STRA6, STXBP5L, SV2A, SYCP2L, TAAR6, TAC1, TACC2,
TAP2, TARDBP, TAS2R31, TASOR, TBCE, TBX3, TCAF2, TENM2, TENT5D, TEP1, TFCP2L1, TGFBR2, TGFBRAP1, THAP2, TIA1, TMTC1, TNFRSF19, TNFRSF21, TOPBP1, TP53, TPR, TRANK1, TRIB2, TRIM16, TRIM56,
TRIM64B, TSSK4, TTLL4, TTN, TUFM, UFL1, UGGT1, USP6, VCF2, VPS13C, VPS41, VWA3B, WDR47, WRN, WRNIP1, XIRP1, ZBTB41, ZCWPW1, ZDBF2, ZIM2, ZNF229, ZNF248, ZNF253, ZNF354C, ZNF382,
ZNF440, ZNF534, ZNF536, ZNF564, ZNF567, ZNF570, ZNF665, ZNF724, ZNF770, ZNF841, ZNF90, ZNF92, ZPLD1
